# cellular response to glyceraldehyde

Organism: Mus musculus
Source: Gene Ontology annotations
Aspect: biological process
Evidence codes: IEA electronic annotation; ISO sequence orthology

Any process that results in a change in state or activity of a cell (in terms of movement, secretion, enzyme production, gene expression, etc.) as a result of a glyceraldehyde stimulus.

Genes annotated directly (1):
- Plcb1 (phospholipase C, beta 1): involved in, ISO; IEA

Identifier: GO:1905631
Parent terms: is a cellular response to monosaccharide stimulus; is a response to glyceraldehyde
